PFOCR Pathway Figure Associations 2023
Organism: Homo sapiens
Source: Harmonizome

## PMC3163143__F3
Genomic and non-genomic actions of all-trans retinoic acid (ATRA) (Pathway Figure Optical Character Recognition, )
Genes: ADAM10, APP, CDH1, SKP2

## PMC2814006__F2
IL-6 signalling events (Pathway Figure Optical Character Recognition, )
Genes: GAB1, GRB2, IL6R

## PMC3177306__F2
The canonical vertebrate Wnt signaling pathway (Pathway Figure Optical Character Recognition, )
Genes: APC, DKK1, HIPK2, LRP5, LRP6

## PMC2713319__F3
Apoptosis and Epithelial Injury in the Lungs (Pathway Figure Optical Character Recognition, )
Genes: CD14, FADD, FAS, MYD88, TLR4

## PMC2754915__F3
Signalling events which determine glucose utilization within the cell (Pathway Figure Optical Character Recognition, )
Genes: IRS1, PTEN, SCO2, TIGAR

## PMC2999286__F1
The involvement of the Unfolded Protein Response (UPR) signaling in lipid metabolism (Pathway Figure Optical Character Recognition, )
Genes: ATF6, EIF2A, TG, XBP1

## PMC2812679__F8
TK-mediated signaling pathway promoting HaCaT keratinocyte migration (Pathway Figure Optical Character Recognition, )
Genes: EGF, HBEGF, SRC

## PMC1288263__F2
Mammalian sex determination: a molecular view (Pathway Figure Optical Character Recognition, )
Genes: SF1, SOX9, SRY, WT1

## PMC2841057__F4
Aldosterone: Role in the Cardiometabolic Syndrome and Resistant Hypertension (Pathway Figure Optical Character Recognition, )
Genes: ATR, IRS1, PDK1, TYR

## PMC2765277__F6
Elementary flux pattern belonging to an aspartate-producing pathway (Pathway Figure Optical Character Recognition, )
Genes: ASPA, MAL, PURB

## PMC3148577__F3
A heterotrophic plant cells (Pathway Figure Optical Character Recognition, )
Genes: CIT, MAL, VASP

## PMC3048558__F7
Proposed mechanism of gene regulation in response to extracellular and intracellular dsRNA stimulation (Pathway Figure Optical Character Recognition, )
Genes: RELA, RELB, TLR3

## PMC1560089__F7
Proposed LITAF signaling pathway (Pathway Figure Optical Character Recognition, )
Genes: LITAF, MYD88, TLR2, TLR4

## PMC3132735__F7
CCN2 Is Required for the TGFB Induced Activation of Smad1 - Erk1/2 Signaling Network (Pathway Figure Optical Character Recognition, )
Genes: ETS1, SMAD1, SRC

## PMC2826517__F1
The current understanding of PELP1 signaling pathway (Pathway Figure Optical Character Recognition, )
Genes: AR, EGF, EGFR, PELP1, SRC, STAT3

## PMC2688747__F4
Fgf and Sdf-1 Pathways Interact during Zebrafish Fin Regeneration (Pathway Figure Optical Character Recognition, )
Genes: FGFR1, WNT10A, WNT5B

## PMC2567351__F2
MAPK Signaling Pathway (Pathway Figure Optical Character Recognition, )
Genes: DAO, LAT, MAX, MPI

## PMC2859499__F7
TAK1·TAB2·NLK complex negatively regulating canonical Wnt pathway (Pathway Figure Optical Character Recognition, )
Genes: LEF1, NLK, TAB2

## PMC2885424__F7
Transcriptional Regulation of the IGF Signaling Pathway by Amino Acids and Insulin-Like Growth Factors during Myogenesis in Atlantic Salmon (Pathway Figure Optical Character Recognition, )
Genes: IGF1R, IGFBP6, IRS1, MAP4K3, MTOR

## PMC1963416__F1
Signaling mechanisms for the activation of HAT and HDAC (Pathway Figure Optical Character Recognition, )
Genes: HDAC1, HDAC2, HDAC3, HDAC8, NCOR1, NGF

## PMC2951593__F3
Biological association networks of the significantly downregulated genes associated with the ontological "regulation of transcription" (A) and "MAPK signaling pathway" (B) classes (Pathway Figure Optical Character Recognition, )
Genes: CRK, JUN, JUND

## PMC3075510__F9
Phosphatidylinositol 3-kinase (PI3K)-Akt-glycogen synthase kinase 3 (GSK3) signalling is required for expression of a subset of interleukin-10 (IL-10) inducible genes (Pathway Figure Optical Character Recognition, )
Genes: ARNT2, SOCS3, STAT3

## PMC1180390__F5
Signaling pathways implicating p120-RasGAP (Pathway Figure Optical Character Recognition, )
Genes: GRB2, SHE, SOS1

## PMC2794709__F2
O-GlcNAc and phosphate regulate the insulin signaling pathway at the plasma membrane (Pathway Figure Optical Character Recognition, )
Genes: IRS1, OGT, PDK1

## PMC2696318__F2
ROLES OF THE RAF/MEK/ERK PATHWAY IN CELL GROWTH, MALIGNANT TRANSFORMATION AND DRUG RESISTANCE (Pathway Figure Optical Character Recognition, )
Genes: BCL2, CDK1, CDK2

## PMC2940478__F3
Web-accessible GnRHR pathway navigator (Pathway Figure Optical Character Recognition, )
Genes: AR, CDA, REST

## PMC2916838__F8
NPRL2 Sensitizes Human Non-Small Cell Lung Cancer (NSCLC) Cells to Cisplatin Treatment by Regulating Key Components in the DNA Repair Pathway (Pathway Figure Optical Character Recognition, )
Genes: ATM, CDC25A, CDC25C, NPRL2

## PMC3134268__F1
Schematic representation of the influence of photoperiod on deiodinase enzyme gene expression in the hypothalamus (Pathway Figure Optical Character Recognition, )
Genes: DIO2, DIO3, TSHB, TSHR

## PMC3022058__F1
Outline of UDP-GlcNAc synthetic pathways (Pathway Figure Optical Character Recognition, )
Genes: G6PD, GNE, OGT

## PMC1775040__F2
Signaling Pathways in Yeast (Pathway Figure Optical Character Recognition, )
Genes: CDC42, CMKLR2, TPK1

